autoimmune glomerulonephritis
Caenorhabditis elegans, Alliance of Genome Resources disease annotations

An autoimmune disease of urogenital tract that is located in the renal glomerulus.

Identifier: DOID:0040094
Parent terms: is a autoimmune disease of urogenital tract
Evidence codes: IEA electronic annotation

Associated genes (1):
- T15B7.1 (Fibrinogen C-terminal domain-containing protein): implicated via orthology, IEA based on Fgl2 (Mmu)
